dermal hyperplasia
Mus musculus, Mouse Genome Informatics, Mammalian Phenotype annotations of single-gene genotypes

increase in the number of normal cells in normal arrangement in the dermal layer of the skin, typically resulting in increased thickness

Identifier: MP:0004971
Synonyms: hyperplastic dermal layer
Parent terms: is a abnormal dermal layer morphology

Genes whose perturbation gives this phenotype (5):
- Ptch1 (patched 1): Ptch1<mes>/Ptch1<mes> PMID:8830098
- Ppp2r5a (protein phosphatase 2, regulatory subunit B', alpha): Ppp2r5a<Gt(IST13127C10)Tigm>/Ppp2r5a<Gt(IST13127C10)Tigm> PMID:29190822
- Rassf9 (Ras association (RalGDS/AF-6) domain family (N-terminal) member 9): Rassf9<Tg(PDLIM7*)2Cml>/Rassf9<Tg(PDLIM7*)2Cml> PMID:21445300
- Ptch2 (patched 2): Ptch2<tm1Hui>/Ptch2<tm1Hui> PMID:16914743; Ptch2<tm1Hui>/Ptch2<+> PMID:16914743
- Tbk1 (TANK-binding kinase 1): Tbk1<tm1.1Lex>/Tbk1<tm1.1Lex> PMID:20651301
